# MPEP CTD 00003723

Organism: Homo sapiens
Source: Enrichr library DSigDB
Set type: genes related to a drug: targets, kinase assay hits, perturbation signatures and literature links
Resource: http://tanlab.ucdenver.edu/DSigDB/DSigDBv1.0/

Genes (16):
- EHMT2 (euchromatic histone lysine methyltransferase 2)
- GRM5 (glutamate metabotropic receptor 5)
- SMN1 (survival of motor neuron 1, telomeric)
- ATAD5 (ATPase family AAA domain containing 5)
- TDP1 (tyrosyl-DNA phosphodiesterase 1)
- PRKN (parkin RBR E3 ubiquitin protein ligase)
- PKM (pyruvate kinase M1/2)
- TP53 (tumor protein p53)
- KDM4E (lysine demethylase 4E)
- SMN2 (survival of motor neuron 2, centromeric)
- CYP1A2 (cytochrome P450 family 1 subfamily A member 2)
- RAB9A (RAB9A, member RAS oncogene family)
- CYP2C9 (cytochrome P450 family 2 subfamily C member 9)
- THPO (thrombopoietin)
- CYP2C19 (cytochrome P450 family 2 subfamily C member 19)
- NPC1 (NPC intracellular cholesterol transporter 1)
